site of double-strand break
Aspergillus nidulans FGSC A4, Gene Ontology annotations

A region of a chromosome at which a DNA double-strand break has occurred. DNA damage signaling and repair proteins accumulate at the lesion to respond to the damage and repair the DNA to form a continuous DNA helix.

Identifier: GO:0035861
Synonyms: site of DSB
Parent terms: is a site of DNA damage
Aspect: cellular component
Evidence codes: IBA biological aspect of ancestor; IEA electronic annotation

Genes annotated directly (1):
- ANIA_04678 (DNA-directed DNA polymerase eta): is active in, IBA | located in, IEA

Genes annotated directly: is active in, IEA (5):
- ANIA_03619 (MRX complex DNA-binding subunit)
- ANIA_03689 (RING finger protein)
- ANIA_04555 (DNA topoisomerase 3)
- ANIA_01237 (recombinase RAD51)
- chl1 (DNA helicase)

Genes annotated directly: is active in, IBA (11):
- ANIA_00582 (putative replication factor-a protein)
- ANIA_00596 (protein ddbA)
- ANIA_00854 (uncharacterized protein)
- ANIA_01188 (U2 snRNP complex subunit CUS2)
- ANIA_03062 (protein pcpA)
- ANIA_03909 (putative DNA damage repair protein Mus42)
- ANIA_06827 (putative ssDNA binding protein Ssb3)
- ANIA_07759 (uncharacterized protein)
- ANIA_08876 (putative cell cycle checkpoint protein Rad17)
- ANIA_10415 (DNA repair protein SMC6)
- radC

Genes annotated directly: is active in, IBA; IEA (4):
ANIA_00556, ANIA_02214, ANIA_05494, ANIA_06616
